# IL13

Organism: Homo sapiens
Source: Harmonizome dataset Pathway Commons Protein-Protein Interactions
Set type: interacting protein
Association: protein-protein associations from low-throughput or high-throughput protein-protein interaction data
Measurement: association by data aggregation

interleukin 13. This gene encodes an immunoregulatory cytokine produced primarily by activated Th2 cells. This cytokine is involved in several stages of B-cell maturation and differentiation. It up-regulates CD23 and MHC class II expression, and promotes IgE isotype switching of B cells. This cytokine down-regulates macrophage activity, thereby inhibits the production of pro-inflammatory cytokines and chemokines. This cytokine is found to be critical to the pathogenesis of allergen-induced asthma but operates through mechanisms independent of IgE and eosinophils. This gene, IL3, IL5, IL4, and CSF2 form a cytokine gene cluster on chromosome 5q, with this gene particularly close to IL4. [provided by RefSeq, Jul 2008] (NCBI Entrez Gene Database, 3596)

Genes (15):
IL13RA2, IL4R, SHC1, IL13RA1, IRS1, PIK3CA, SOS1, SOS2, SLA2, IRS2, IL4, PIK3R1, PIK3CB, JAK3, VCAM1

Link: http://www.ncbi.nlm.nih.gov/gene/3596
